Organism: Gallus gallus
Source: Gene Ontology annotations
Aspect: biological process
Evidence codes: IBA biological aspect of ancestor; IEA electronic annotation; ISS sequence or structural similarity

Genes annotated directly (5):
- GNPAT (glyceronephosphate O-acyltransferase): involved in, IEA
- GPAM (glycerol-3-phosphate acyltransferase, mitochondrial): involved in, IBA
- GPAT2 (glycerol-3-phosphate acyltransferase 2, mitochondrial): involved in, IBA
- PGP (phosphoglycolate phosphatase): involved in, IEA; ISS
- PLA2G15 (phospholipase A2 group XV): involved in, IEA

Further genes annotated to more specific terms (194):
SLC30A5, PLCG2, ETNK1, NAPEPLD, PLA2G4A, SMPD4, INPP5D, PISD, EFR3B, LPCAT1, APOA1, PCYT1B, PIGY, LCAT, PITPNM1, ITPKC, SMG1, VAC14, PGAP2, PIP4K2C, GPAT3, AGPAT1, FAR1, HDHD5, SYNJ2,
PLCD1, DGKI, INPP5E, INPPL1A, PLCE1, LCLAT1, PCYT2, PRDX6, LPIN1, PIGC, CAPNS2, INPP5F, PIP5K1B, PIGW, PGS1, PIGH, PTPMT1, CEPT1, PI4KA, AGPAT5, PI4KB, ENPP2, PIGU, CDS2, PIP4K2B,
PITPNM2, CHKA, SELENOI, PIP4K2A, CDS1, ETNK2, ABCA3, INPP1, IP6K1, MTMR4, PIK3CB, LOC771552, PIK3C2G, PIGM, IMPAD1, PNPLA6, IMPA1, PIP5K1C, ABHD4, ABHD12B, INPP5J, OCRL, DGKG, DGKZ, MTMR9LP,
MTMR6, PLCB1, PIK3R4, AGPAT2, FIG4, MBOAT2, LOC423229, PLCH2, PI4K2B, PLA2G4EL2, LPCAT3, PRR29, PIGG, PIKFYVE, NR1H3, PLA2G4B, PIP5K1A, INPP5B, ITPKA, ABHD12, ABHD3, LOC428870, PLA2G4EL6, INPP4B, DGKE,
PIGN, LIPH, CRLS1, ABHD8, PGAP4, ATG14, DGKD, INPP4A, PIGF, TMEM55A, NAAA, HDHD5L, PIGP, PCYT1A, PIGZ, PIGL, HRASLS, PEMT, PI4K2A, PIGQ, PNPLA7, MTMR7, SELENOI2, DGKK, APOA4,
CHPT1, PIGO, PIK3CG, SERAC1, IMPA2, PLA2G10L, LOC423226, SYNJ1, PLCB2, PLCG1, A0A8V1A6N8, PTEN, PTDSS2, OC90, PLA2G5, PIGV, PIBPPDD4L, ABHD1, CETP, PLA2G10, PIK3C3, UVRAG, BPNT1, MTMR2, PIGX,
HADHA, MTMR1, MPPE1, PIK3C2A, CHRM4, PIK3CD, PLCL1, DGKQ, PIGB, MTMR8, BECN1, TTC7A, ARV1, PLD1, PLCL2, INPP5A, IP6K3, LPGAT1, DGKA, DPM1, PGAP3, DGKH, TNFAIP8L3, MTMR3, LOC771560,
PIP4P1, PLA2G7, PIGA, GPAT4, TAMM41, CWH43, PTDSS1, ATM, FAM126A, PLCG1L, DGKB, INPPL1B, PLCH1, LIPI, PIK3C2B, PLA2G4F, IP6K2, PIK3CA, INPP5K

GO term: glycerophospholipid metabolic process
The chemical reactions and pathways involving glycerophospholipids, any derivative of glycerophosphate that contains at least one O-acyl, O-alkyl, or O-alkenyl group attached to the glycerol residue.
Identifier: GO:0006650
Synonyms: glycerophospholipid metabolism; phosphoglyceride metabolic process; phosphoglyceride metabolism
Parent terms: is a phospholipid metabolic process; is a glycerolipid metabolic process
Child terms with annotated genes: GPI anchor metabolic process (26); phosphatidylserine metabolic process (8); phosphatidylethanolamine metabolic process (14); CDP-diacylglycerol metabolic process (6); platelet activating factor metabolic process (3); phosphatidylcholine metabolic process (31); phosphatidylglycerol metabolic process (14); phosphatidic acid metabolic process (21); glycerophospholipid biosynthetic process (115); glycerophospholipid catabolic process (19); phosphatidylinositol metabolic process (57); 1-phosphatidyl-1D-myo-inositol 4,5-bisphosphate metabolic process (6); 1-phosphatidyl-1D-myo-inositol 3,5-bisphosphate metabolic process (3)
